Organism: Homo sapiens
Source: Rat Genome Database disease ontology annotations
Evidence codes: IAGP association of genotype and phenotype

Genes annotated directly (1):
- CILK1 (ciliogenesis associated kinase 1): IAGP from OMIM; IAGP from ClinVar PMID:25741868

Disease: Cranioectodermal dysplasia 6
An autosomal recessive disorder characterized by dolichocephaly, relative macrocephaly due to external hydrocephalus, dysmorphic facial features, growth retardation, skeletal anomalies, joint laxity, and ectodermal dysplasia. Caused by homozygous mutation in the CILK1 gene on chromosome 6p12.
Identifier: DOID:9009389
Synonyms: CED6
Parent terms: is a cranioectodermal dysplasia
